Compound: PD091750
Species: Homo sapiens
Database: Probes & Drugs

Targets (6):
- GABRA1 (gamma-aminobutyric acid type A receptor subunit alpha1): cellular pActivity 6.7
- GABRA2 (gamma-aminobutyric acid type A receptor subunit alpha2): cellular pActivity 6.29
- GABRA5 (gamma-aminobutyric acid type A receptor subunit alpha5): cellular pActivity 6.13
- GABRB2 (gamma-aminobutyric acid type A receptor subunit beta2): cellular pActivity 6.7
- GABRB3 (gamma-aminobutyric acid type A receptor subunit beta3): cellular pActivity 6.13
- GABRG2 (gamma-aminobutyric acid type A receptor subunit gamma2): cellular pActivity 6.13
